GO term: pyrimidine nucleobase transmembrane transport
Species: Rattus norvegicus
Database: Gene Ontology annotations
Description: The process in which pyrimidine is transported across a membrane.
Identifier: GO:1904082
Parent terms: is a pyrimidine nucleobase transport; is a pyrimidine-containing compound transmembrane transport
Child terms with annotated genes: uracil transmembrane transport (3)
Aspect: biological process
Evidence codes: IEA electronic annotation; ISO sequence orthology; ISS sequence or structural similarity

Genes annotated directly (2):
- Slc29a1 (solute carrier family 29 member 1): involved in, ISS; IEA; ISO
- Slc29a3 (solute carrier family 29 member 3): involved in, ISS; ISO

Further genes annotated to more specific terms (1):
Slc29a2
